# cellular response to lipid

Organism: Homo sapiens
Source: Gene Ontology annotations
Aspect: biological process
Further genes annotated only to more specific terms: 495
Evidence codes: IEA electronic annotation; IMP mutant phenotype

Any process that results in a change in state or activity of a cell (in terms of movement, secretion, enzyme production, gene expression, etc.) as a result of a lipid stimulus.

Genes annotated directly (3):
- PLCG2 (phospholipase C gamma 2): involved in, IMP (occurs in mature microglial cell) PMID:32514138
- SYK (spleen associated tyrosine kinase): involved in, IMP (occurs in mature microglial cell) PMID:32514138
- TREM2 (triggering receptor expressed on myeloid cells 2): involved in, IMP (occurs in mature microglial cell) PMID:32514138; IEA

Genes annotated directly: involved in, IEA (35):
- OR51B2 (olfactory receptor family 51 subfamily B member 2)
- LYN (LYN proto-oncogene, Src family tyrosine kinase)
- OR51A7 (olfactory receptor family 51 subfamily A member 7)
- HCK (HCK proto-oncogene, Src family tyrosine kinase)
- OR51L1 (olfactory receptor family 51 subfamily L member 1)
- OR51D1 (olfactory receptor family 51 subfamily D member 1)
- OR51A4 (olfactory receptor family 51 subfamily A member 4)
- OR51G1 (olfactory receptor family 51 subfamily G member 1)
- OR51Q1 (olfactory receptor family 51 subfamily Q member 1)
- OR51B5 (olfactory receptor family 51 subfamily B member 5)
- OR51G2 (olfactory receptor family 51 subfamily G member 2)
- OR51I1 (olfactory receptor family 51 subfamily I member 1)
- OR51H1 (olfactory receptor family 51 subfamily H member 1)
- OR56B4 (olfactory receptor family 56 subfamily B member 4)
- ELK1 (ETS transcription factor ELK1)
- OR51E2 (olfactory receptor family 51 subfamily E member 2)
- OR51T1 (olfactory receptor family 51 subfamily T member 1)
- OR51E1 (olfactory receptor family 51 subfamily E member 1)
- OR51F1 (olfactory receptor family 51 subfamily F member 1)
- OR51B4 (olfactory receptor family 51 subfamily B member 4)
- OR51M1 (olfactory receptor family 51 subfamily M member 1)
- FIS1 (fission, mitochondrial 1)
- TFPI (tissue factor pathway inhibitor)
- OR51C1 (olfactory receptor family 51 subfamily C member 1)
- OR56A5 (olfactory receptor family 56 subfamily A member 5)
- OR51A2 (olfactory receptor family 51 subfamily A member 2)
- OR56B1 (olfactory receptor family 56 subfamily B member 1)
- OR56A4 (olfactory receptor family 56 subfamily A member 4)
- OR51I2 (olfactory receptor family 51 subfamily I member 2)
- OR51B6 (olfactory receptor family 51 subfamily B member 6)
- OR51F2 (olfactory receptor family 51 subfamily F member 2)
- OR56A3 (olfactory receptor family 56 subfamily A member 3)
- OR56B2 (olfactory receptor family 56 subfamily B member 2)
- OR56A1 (olfactory receptor family 56 subfamily A member 1)
- OR51V1 (olfactory receptor family 51 subfamily V member 1)

Identifier: GO:0071396
Parent terms: is a response to lipid; is a cellular response to chemical stimulus
Child terms with annotated genes: cellular response to sterol (23); cellular response to lipopolysaccharide (183); cellular response to retinoic acid (61); cellular response to vitamin D (15); cellular response to prostaglandin stimulus (19); cellular response to steroid hormone stimulus (144); cellular response to estradiol stimulus (34); cellular response to testosterone stimulus (6); cellular response to fatty acid (40); cellular response to triglyceride (2); cellular response to lipid hydroperoxide (1); cellular response to bile acid (4); cellular response to dehydroepiandrosterone (1); cellular response to forskolin (14); cellular response to 1-oleoyl-sn-glycerol 3-phosphate (1); cellular response to phorbol 13-acetate 12-myristate (10)
